Organism: Canis lupus familiaris
Source: Gene Ontology annotations
Aspect: molecular function
Evidence codes: IEA electronic annotation

Genes annotated directly (1):
- ARSA (arylsulfatase A): enables, IEA

GO term: cerebroside-sulfatase activity
Catalysis of the reaction: a cerebroside 3-sulfate + H2O = a cerebroside + sulfate.
Identifier: GO:0004098
Synonyms: cerebroside-sulphatase activity
Parent terms: is a sulfuric ester hydrolase activity
